Metarhizium album ARSEF 1941: curated Gene Ontology annotations
Source: UniProt-GOA
Evidence codes: ISS sequence or structural similarity

cell surface (cellular component, GO:0009986)
- Mlac1 (Laccase 1): located in, ISS
